Organism: Homo sapiens
Source: ChEA3 tissue library, brain
Content: genes co-expressed with the factor in samples of this tissue

Co-expressed genes (300):
RP11-1081M5.3, CTD-2377D24.2, RP11-208G20.3, NANOS2, SIX6, SPATA12, PIK3R4, RHOJ, MTMR11, OR8B4, OR8B6P, PCF11, RP11-169K19.1, FAM124B, C5orf67, RP11-145A3.4, BNIP3P40, AC011406.2, RPL35AP23, TOB2P1, RSL24D1P8, PPIG, PALLD, LGALS2, LPP,
ENAH, NUDT19P4, SPRY1, KIAA0232, MAML2, MTCO3P19, NDFIP1P1, RP11-18O15.1, MT-CYB, RP11-263I1.1, CTB-50L17.2, RAB22A, CHST14, ZNF804B, SEMA6A, CALD1, CTB-88F18.2, COL11A1, ATF7IP, INTS4P2, ARL6IP1, TRIM35, PHB1P12, CA12, KIR2DS2,
PHACTR2, DCBLD2, CCDC14, PDCL3P4, PMP22, USP34, ARID5B, RP11-435P24.2, MYBPHL, ISLR2, FHOD1, SP7, LGALS9C, ETV5, MTND4P32, NOTCH2, RINT1, FBXO28, SLC25A6P3, TEAD1, CLCP2, FAM185A, YOD1, ELK3, ACOX2,
SNAI2, DDX5, GNA14, SORBS2, KRT18P9, CDH6, RP11-332E19.1, CNR1, DUSP6, ITPRID2, CALU, ARHGAP12, RP11-357G3.2, RP11-196D18.2, ROR2, MTCO1P55, CDCP1, IL17RD, ATRX, GLIS3, NRP2, MTND4LP1, CCL2, TMEM161BP1, ANO1,
NUTF2, AMIGO2, MED15P5, TWF1, RGL1, RP1-164F3.8, GPC4, RP11-831F12.4, CTNNB1, CAPZA1, PPP6C, PPP1R11, ZNF641, SELENON, PABPC1L, RC3H2, TNC, RP11-666A1.7, SMPDL3A, SEPTIN2, APOBEC3B, ETV4, TMBIM6, RPL12P48, LINC01556,
RP11-420K10.1, SPRY2, PRAMEF6, CBLC, SPRY4, RP11-115L11.1, TRIB2, ETFDH, ATL3, HIGD1A, ZNF532, KRT16P3, NPY2R, HTN1, QPCT, GNRH1, ANTXR1, MEX3C, SVIL, BARD1, BNC2, AKAP19, AKR1B15, C6orf62, SCN5A,
LAMC1, DUSP4, CARD10, SLC35G2, RPL7AP12, RP11-91P24.1, MTCO1P8, CHP2, POFUT4, BZW1, DUX4L35, LIMA1, PPP1R12A, KICS2, FBN2, OR10AB1P, NUP50, ARHGAP18, FNDC3B, POMK, SEPTIN11, ACTA2, KCNK18, BUB1B, FZD5,
MCOLN2, AVPR1B, SEL1L3, IFNWP2, PTGES3P2, NCOR1, ADAM9, TAF1A, LGALS9B, SALL2, VPS35, RP11-173A8.2, AK4, TOR1AIP1, CDK6, SHROOM3, EML4, RNF152, CCDC184, PHLDA1, DIRAS3, SLC33A1, TRAF6, MAGED4, CLDN17,
CTNND1, PNOC, METTL15, PLOD1, EXOGP1, TBC1D28, LCTL, FAM111A, COG6, GLYAT, ATF7IP2, RP11-536L3.4, DDX18, MAMDC2, LNPK, MALT1, USP17L19, ZKSCAN7, IL2RA, MOSPD2, LPCAT2, MPP4, TTLL13, NUDT4, RP11-335E14.1,
LHX2, RPS24P1, FSCN2, ADAM19, USP17L21, MORF4L2, CAPN6, ARMCX2, F2R, RP11-255H23.2, P4HA1, ASTL, WWTR1, ADAMTS3, TAC4, GPC6, SLFN11, SSTR4, ADAM28, CTC-250P20.2, VCL, EXD2, CDC27, C1orf226, RPL23AP58,
ALKBH8, PROCR, NUP43, BMPR1A, METTL8, CPNE4, AP004289.2, AL590762.10, HMGCS1, MAGED4B, FEM1C, STIM2, CD59, EMX2, BCAR3, LYPD6, STARD4, BIN2P2, DDX60L, ANKRD36BP1, CCNG1, CD96, PSG11, ARL14, ZNF436,
SYT17, MPL, CAMK2D, ARL10, RP11-383F6.1, KTN1, ERO1A, LAPTM4A, RP11-749H20.3, RASSF9, RP11-810O3.2, GTF2E1, DLX1, SAP130, PAICS, IQGAP1, RP11-157L3.11, ARL9, SEL1L, RP11-54F2.1, ADAM17, RP11-348M3.2, LINC02898, CDC42EP3P1, B3GALT2

Transcription factor: VAX1 (ventral anterior homeobox 1)
